congenital hereditary endothelial dystrophy of cornea
Rattus norvegicus, Alliance of Genome Resources disease annotations

A corneal endothelial dystrophy that has material basis in homozygous or compound heterozygous mutation in the SLC4A11 gene, which encodes a sodium borate cotransporter, on chromosome 20p13 and is characterized by thickening and opacification of the cornea, altered morphology of the endothelium, and secretion of an abnormal collagenous layer at the Descemet membrane.

Identifier: DOID:0060649
Synonyms: CHED; CHED2; congenital hereditary endothelial dystrophy of the cornea; corneal dystrophy, congenital hereditary endothelial; corneal endothelial dystrophy 2; corneal endothelial dystrophy 2, autosomal recessive
Parent terms: is a autosomal recessive disease; is a corneal endothelial dystrophy; is a physical disorder
Evidence codes: IEA electronic annotation

Associated genes (1):
- Slc4a11 (solute carrier family 4 member 11): implicated via orthology, IEA based on SLC4A11 (Hsa), Slc4a11 (Mmu)
